PKDCC (protein kinase domain containing, cytoplasmic)
Homo sapiens, KEA3, STRING library

Content: functional partners from STRING

Associated proteins (1189):
A1BG-AS1, ABCF2, ABI1, ABI2, ABI3, ACSF3, ACVR2B, ADAMTS15, ADAP1, ADAP2, ADAT1, AGRN, AIF1L, AIG1, AKAP11, ALAD, ALDOB, ALG1, ALG11, ALG1L1P, ALG1L2, ALG2, AMH, ANGEL1, ANGEL2,
ANGPTL1, ANGPTL2, ANK2, ANKFY1, ANKH, ANKHD1, ANKRD17, ANKRD42, ANKRD44, ANKRD9, ANKS6, APAF1, APC, APC2, APOA1, APOA4, ARF1, ARF3, ARF4, ARF5, ARF6, ARHGAP32, ARHGAP35, ARHGAP5, ARHGEF16,
ARHGEF25, ARL1, ARL10, ARL11, ARL13B, ARL14, ARL15, ARL16, ARL17A, ARL17B, ARL3, ARL4A, ARL4C, ARL4D, ARL5A, ARL5B, ARL5C, ARL6, ARL8A, ARL8B, ARL9, ASAH2B, ASB4, ATAD2B, ATF2,
ATF7, ATR, ATXN2, ATXN2L, AXIN1, AXIN2, AZI2, B3GALNT2, B3GALT6, BAG3, BARD1, BASP1, BCAR1, BDNF, BEX5, BGN, BIRC6, BMP10, BMP15, BMP2, BMP3, BMP4, BMP5, BMP6, BMP7,
BMP8A, BMP8B, BOLA2, BOLA2B, BPTF, BTBD1, BTBD2, BUB1B-PAK6, CA2, CACTIN, CALB1, CALB2, CALM1, CALM3, CAMK1G, CAMK2B, CAP1, CAP2, CARD10, CASK, CASKIN2, CBL, CBLB, CBLC, CBLIF,
CCDC170, CCDC174, CCN1, CD180, CD4, CDC14B, CDC34, CDC42, CDC42BPA, CDC42BPB, CDK12, CDK18, CEP85, CERS1, CERS6, CETN1, CETN2, CETN3, CFL1, CFL2, CHKA, CHKB, CHRD, CIB2, CITED2,
CLCN7, CLIC1, CLIC2, CLIC3, CLIC4, CLIC5, CLIC6, CLIP4, CNTFR, COA6, COL14A1, COL16A1, COL18A1, COL1A1, COL4A1, COL4A2, COL5A1, COL6A1, COL6A2, COL6A5, CPLANE2, CPNE7, CPZ, CRAT, CREBBP,
CRK, CRKL, CSNK1G1, CSNK1G2, CSNK1G3, CSNK2B, CSPG4, CTBP1, CTBP2, CTNNB1, CTTNBP2, CXCL14, CYTIP, DAAM1, DAAM2, DAB1, DAB2IP, DACT3, DCN, DCTD, DDX28, DDX49, DDX55, DECR1, DECR2,
DEGS2, DENND5A, DENND5B, DERL1, DERL2, DERL3, DIPK1A, DIPK1B, DIPK1C, DIPK2A, DIPK2B, DIRAS1, DIRAS2, DIRAS3, DKK1, DLG3, DLG4, DLG5, DMC1, DMPK, DMWD, DNAJB4, DNAJC27, DOK1, DOK2,
DOK3, DOK4, DOK5, DOK6, DOK7, DPEP1, DPEP3, DRGX, DSTN, DUSP12, DUSP15, DUSP4, DUSP5, DUSP9, DVL1, DVL2, DVL3, DYNC2I1, DYRK2, ECSIT, EFEMP1, EFEMP2, EFNA1, EFNA2, EFNA3,
EFNA4, EFNA5, EFNB1, EFNB2, EFNB3, EFR3B, EGFLAM, EGFR, EGLN1, EGLN2, EGLN3, EIF3A, ELAVL4, ELK3, EML4, EMX1, EMX2, ENAH, ENOX1, ENPP2, EP300, EPAS1, EPN1, EPSTI1, ERAS,
ERLEC1, ERP29, ESPNL, ESRRA, ESRRB, ESRRG, ESYT2, ETNK1, ETNK2, EYA2, EYA4, EYS, F10, FAAH2, FAHD1, FAIM2, FAM174C, FAM20A, FAM20B, FAM20C, FAM3C, FBL, FBLL1, FBLN1, FBLN2,
FBXL7, FERMT1, FGD6, FGF23, FGFR3, FIGN, FIGNL1, FJX1, FKBP10, FKBP11, FKBP14, FKBP15, FKBP1A, FKBP1B, FKBP1C, FKBP2, FKBP3, FKBP4, FKBP5, FKBP6, FKBP7, FKBP8, FKBP9, FLNC, FMN1,
FMNL1, FMOD, FN1, FOXC2, FOXD1, FOXD2, FOXF1, FOXF2, FOXL1, FOXN4, FRAT1, FRAT2, FREM1, FRMD1, FRMD6, FRMPD2, FRS2, FRS3, FRZB, FSTL4, FSTL5, FZD1, FZD2, FZD7, FZD8,
FZD9, GABRB2, GABRB3, GADD45A, GAK, GALNT16, GALR2, GALR3, GART, GASK1A, GATA2, GATA4, GATA5, GATA6, GDF1, GDF10, GDF11, GDF15, GDF2, GDF3, GDF5, GDF6, GDF7, GDF9, GEM,
GGT5, GJA1, GLI2, GLI3, GM2A, GNAZ, GOPC, GPATCH1, GPN2, GPR75, GPSM1, GPT, GPT2, GRAP, GRAP2, GRAPL, GRB10, GRB2, GRID2IP, GRIP1, GRIP2, GSTO1, GSTO2, GSTT2B, GYS1,
GYS2, HACE1, HDC, HECTD3, HELZ2, HEPH, HES6, HGS, HMCN2, HOXC6, HRAS, HSP90AA1, HSP90AB1, HSP90B1, HSPA12A, HSPA12B, HSPB6, HSPBP1, HSPD1, HSPG2, HUNK, IFRD1, IFT122, IFT140, IFT22,
IGDCC3, IGF1, IGF2, IGFBPL1, IGHV3-11, IGHV3-15, IGHV3-43D, IGHV4-38-2, IGLL5, IGSF11, IHH, IHO1, IKZF1, IL10, IL16, ILK, ILKAP, INF2, INHA, INHBA, INHBB, INHBC, INHBE, INPP4A, INPP5B,
INPP5D, INPP5E, INPP5J, INPP5K, INPPL1, INS, INS-IGF2, INTS5, IRF5, IRS1, IRS2, IRS4, ISLR, ITGA7, ITIH5, ITSN1, ITSN2, JAG1, KANK2, KANK4, KAT2A, KBTBD12, KCNG3, KCNG4, KCNIP3,
KCNJ5, KDM6A, KDM6B, KDSR, KIAA1614, KIF12, KIF13A, KIF13B, KIF16B, KIF17, KIF1A, KIF1C, KIF26A, KIF5A, KIF5B, KIF5C, KIF7, KIFC2, KIRREL1, KLC1, KLC4, KLHDC3, KLHDC8B, KRAS, LAMA5,
LAP3, LEF1, LEFTY1, LEFTY2, LGR4, LGR5, LIMCH1, LIMS2, LINGO1, LITAF, LIX1, LIX1L, LLGL1, LNX1, LNX2, LOC102724560, LONRF2, LOXHD1, LRCH2, LRFN4, LRGUK, LRIG1, LRIG3, LRIT1, LRIT3,
LRP2, LRP5, LRRC15, LRRC32, LRRC4B, LRRC73, LRRK1, LRRK2, LTC4S, LUM, MACC1, MAFG, MAGI3, MALT1, MAMLD1, MAP2K1, MAP2K2, MAP2K4, MAP2K5, MAP3K15, MAP3K5, MAP3K6, MAPK1, MAPK11, MAPK12,
MAPK13, MAPK14, MAPK15, MAPK3, MAPK4, MAPK6, MAPK7, MARK3, MAST1, MAT1A, MAT2A, MED15, MED21, MEF2C, MELK, MEOX1, MEOX2, MEPE, METRN, MGLL, MIB1, MIB2, MIEN1, MINDY3, MIXL1,
MKNK2, MLKL, MLLT10, MLLT6, MMP1, MON2, MPDZ, MPHOSPH8, MPP2, MPP3, MRAS, MRPL16, MSTN, MTOR, MXRA5, MYL3, MYL4, MYL9, MYO9A, MYO9B, MYSM1, NAA25, NAV2, NBR1, NCAPG2,
NCDN, NCK1, NCK2, NCKAP1, NCS1, NDNF, NEK10, NEK5, NES, NEURL1, NEURL1B, NEURL4, NFATC4, NFKBIZ, NGF, NHERF1, NHERF2, NHERF4, NIM1K, NLRP11, NME7, NME8, NMRK2, NMT1, NODAL,
NOTO, NOX4, NPR1, NR2F1, NR2F2, NRARP, NRAS, NRBP1, NRIP3, NTF3, NTF4, NTN1, NTN3, NUDT12, NUMB, NUMBL, NYNRIN, OCRL, OLFM3, OS9, P2RX7, PACS1, PACS2, PAFAH2, PAG1,
PAK1, PAK2, PAK3, PAK4, PAK5, PARD3, PARD3B, PARD6A, PARD6B, PARD6G, PASK, PATJ, PCDH18, PCDH19, PCOLCE, PDE10A, PDE11A, PDE1A, PDE2A, PDE5A, PDE6C, PDE6D, PDE6G, PDE8A, PDE8B,
PDGFA, PDGFRB, PDLIM4, PDLIM5, PDP1, PDP2, PDPK1, PDZD11, PDZD2, PDZD7, PDZK1, PDZRN3, PDZRN4, PELI1, PELI2, PELI3, PERP, PHLPP2, PI4KA, PI4KB, PIDD1, PIGA, PIK3C2A, PIK3C2B, PIK3C2G,
PIK3C3, PIK3CA, PIK3CB, PIK3CD, PIK3CG, PIK3R1, PIK3R2, PIM1, PIM2, PIM3, PITX2, PKIA, PKLR, PKM, PKN3, PLA2G4A, PLAT, PLAU, PLAUR, PLCB1, PLCB2, PLCB3, PLCB4, PLCD1, PLCD3,
PLCD4, PLCE1, PLCG1, PLCG2, PLCH1, PLCH2, PLCL1, PLCL2, PLCZ1, PLG, POMGNT2, POMK, POPDC1, POU6F2, PP2D1, PPA2, PPEF1, PPEF2, PPM1A, PPM1B, PPM1D, PPM1E, PPM1F, PPM1G, PPM1K,
PPM1L, PPM1N, PPP1CA, PPP1CB, PPP1CC, PPP2CA, PPP2CB, PPP2R5A, PPP2R5B, PPP2R5C, PPP2R5D, PPP2R5E, PPP3CA, PPP3CB, PPP3CC, PPP4C, PPP5C, PPP5D1P, PPP6C, PPRC1, PPTC7, PRDM12, PRICKLE2, PRKAA1, PRKAA2,
PRKDC, PROP1, PROX2, PRRX2, PSTPIP2, PTH1R, PTK2, PTK2B, PTPN1, PTPN11, PTPN12, PTPN13, PTPN14, PTPN18, PTPN2, PTPN20, PTPN21, PTPN22, PTPN23, PTPN3, PTPN4, PTPN5, PTPN6, PTPN7, PTPN9,
PTPRA, PTPRB, PTPRC, PTPRD, PTPRE, PTPRF, PTPRG, PTPRH, PTPRJ, PTPRK, PTPRM, PTPRN, PTPRN2, PTPRO, PTPRQ, PTPRR, PTPRS, PTPRT, PTPRU, PTPRZ1, RAB11A, RAB11B, RAB11FIP3, RAB12, RAB14,
RAB25, RAB2A, RAB2B, RAB39A, RAB39B, RAB42, RAB4A, RAB4B, RABGEF1, RABL2A, RABL2B, RAC1, RAC2, RAC3, RACGAP1, RAD51, RAD51B, RAD51C, RAD51D, RAI14, RALA, RALB, RALGPS2, RAMP3, RAP1A,
RAP1B, RAP2A, RAP2B, RAP2C, RAPGEF5, RAPGEFL1, RARRES2, RASD1, RASD2, RASEF, RASIP1, RASL10A, RASL10B, RASL11A, RASL11B, RASL12, RASSF5, REL, REM1, REM2, RERG, RERGL, RESP18, RFC4, RFNG,
RGS1, RGS10, RGS11, RGS12, RGS13, RGS14, RGS16, RGS17, RGS18, RGS19, RGS2, RGS20, RGS21, RGS3, RGS4, RGS5, RGS6, RGS7, RGS7BP, RGS8, RGS9, RHBDF1, RHBDL3, RHEB, RHEBL1,
RHOA, RHOB, RHOBTB1, RHOBTB2, RHOBTB3, RHOC, RHOD, RHOF, RHOG, RHOH, RHOJ, RHOQ, RHOT1, RHOT2, RHOU, RHOV, RHPN2, RIPK4, RIPPLY1, RIT1, RIT2, RMND1, RND1, RND2, RND3,
RNF151, RNF187, RNF41, RNPEPL1, RPL10, RPL10L, RPRM, RPS27A, RPTOR, RPUSD2, RRAD, RRAS, RRAS2, RRP36, RRS1, RSAD2, RSPO3, SALL1, SAMD4A, SAMD5, SAMSN1, SASH1, SASH3, SBK2, SBK3,
SCRIB, SEC61B, SEMA3F, SEMA5A, SEMA5B, SERTAD1, SESN3, SFN, SFRP1, SFRP2, SFRP4, SGK2, SGK3, SH2D1A, SH2D1B, SH2D4A, SH2D4B, SH3PXD2A, SH3PXD2B, SHANK1, SHANK2, SHC1, SHC2, SHC3, SHC4,
SHPK, SHROOM2, SHROOM3, SIL1, SIN3A, SIN3B, SIPA1L1, SIPA1L2, SKP1, SLC11A1, SLC11A2, SLC25A33, SLC33A2, SLC35B2, SLC47A1, SLC47A2, SLC6A5, SLC6A7, SLC6A8, SLC6A9, SLF1, SLIT1, SLIT2, SLIT3, SMAD6,
SMARCC1, SMARCC2, SMG1, SMO, SMOC1, SMOC2, SNRK, SOD3, SOX6, SOX9, SPAST, SPATA20, SPMIP7, SPOCK3, SPP1, SPTBN1, SPTLC3, SPTSSA, SPTSSB, SRF, SS18L1, STC2, STK11, STK40, STMN3,
STRN, STRN3, STRN4, STXBP6, SUGT1, SULT4A1, SVEP1, SYDE1, SYNJ1, SYNJ2, SYNJ2BP, TAB1, TACC2, TAF7, TAF7L, TAMALIN, TANC1, TBC1D2B, TBCK, TBKBP1, TBX2, TBX6, TCF7L2, TEK, TEX14,
TGFB1, TGFB2, TGFB3, TGFBR3, THPO, TLK1, TLR1, TLR10, TLR2, TLR3, TLR4, TLR5, TLR6, TLR7, TLR8, TLR9, TMEM204, TMEM208, TMEM263, TMEM43, TMEM45A, TMEM47, TMPRSS13, TMX1, TNFRSF1A,
TNFRSF25, TNNC1, TNS1, TNS3, TOGARAM1, TOGARAM2, TONSL, TOX2, TP53RK, TPBG, TRAF1, TRAF2, TRAF3, TRAF4, TRAF5, TRAF6, TRAF7, TRAP1, TRAPPC6B, TRIB1, TRIB2, TRIB3, TRIL, TRIM23, TRIM47,
TRMT9B, TRRAP, TSHZ1, TSHZ2, TSSK1B, TSSK2, TSSK3, TSSK4, TSSK6, TTBK2, UACA, UAP1, UAP1L1, UBE2A, UBE2B, UBE2C, UBE2D1, UBE2D2, UBE2D3, UBE2D4, UBE2E1, UBE2E2, UBE2E3, UBE2G1, UBE2I,
UBE2J1, UBE2K, UBE2L3, UBE2L6, UBE2N, UBE2O, UBE2R2, UBE2S, UBE2T, UBE2U, UBE2W, UBE2Z, UBXN6, UGP2, UNCX, USH1C, USP19, USP32, VANGL1, VANGL2, VARS1, VASN, VAV1, VAV2, VAV3,
VENTX, VIT, VLDLR, VPREB1, VPS35, VPS51, VTN, VWA1, VWC2, WAS, WASL, WDR64, WDR90, WHRN, WLS, WNT16, WNT3, WNT4, WNT5B, XPC, XRCC3, YAP1, YBX2, YWHAB, YWHAE,
YWHAG, YWHAH, YWHAQ, YWHAZ, ZBTB1, ZFP42, ZFR, ZFYVE1, ZFYVE19, ZIC3, ZNF423, ZNF622, ZNF655, ZNF827
